Organism: Homo sapiens
Source: Gene Ontology annotations
Aspect: biological process
Evidence codes: TAS traceable author statement

Genes annotated directly (1):
- EDDM3A (epididymal protein 3A): involved in, TAS PMID:7514008

GO term: sperm displacement
The physical displacement of sperm stored from previous mating encounters.
Identifier: GO:0007321
Parent terms: is a sperm competition
